Phenotype: normal protein O-linked glycosylation during vegetative growth
Species: Schizosaccharomyces pombe
Database: PomBase single-locus phenotype annotations
Description: A cellular process phenotype observed in the vegetative growth phase of the life cycle in which protein glycosylation is normal (i.e. indistinguishable from wild type). Protein O-linked glycosylation is the addition of a carbohydrate or carbohydrate derivative unit to a protein amino acid via a hydroxyl or phenol group, forming an O-glycan.
Identifier: FYPO:0005761
Synonyms: normal protein amino acid O-linked glycosylation during vegetative growth; normal protein/peptide O-linked glycosylation during vegetative growth
Parent terms: is a normal protein modification during vegetative growth

Genes whose perturbation gives this phenotype (1):
- och1 (Golgi alpha-1,6-mannosyltransferase Och1): och1delta (deletion, Substance quantification) PMID:19202278
